Organism: Homo sapiens
Source: Harmonizome dataset Pathway Commons Protein-Protein Interactions
Set type: interacting protein
Association: protein-protein associations from low-throughput or high-throughput protein-protein interaction data
Measurement: association by data aggregation

Genes (14):
ADAM11 AIFM1 ARHGEF40 ARRB2 CARHSP1 CSNK2A1 EIF2B3 ELAVL1 PEBP1 POLR2C POLR3F PPP1R8 PTN UBC

Gene set: STC2
stanniocalcin 2. This gene encodes a secreted, homodimeric glycoprotein that is expressed in a wide variety of tissues and may have autocrine or paracrine functions. The encoded protein has 10 of its 15 cysteine residues conserved among stanniocalcin family members and is phosphorylated by casein kinase 2 exclusively on its serine residues. Its C-terminus contains a cluster of histidine residues which may interact with metal ions. The protein may play a role in the regulation of renal and intestinal calcium and phosphate transport, cell metabolism, or cellular calcium/phosphate homeostasis. Constitutive overexpression of human stanniocalcin 2 in mice resulted in pre- and postnatal growth restriction, reduced bone and skeletal muscle growth, and organomegaly. Expression of this gene is induced by estrogen and altered in some breast cancers. [provided by RefSeq, Jul 2008] (NCBI Entrez Gene Database, 8614)
Link: http://www.ncbi.nlm.nih.gov/gene/8614
